GO term: G protein-coupled glycine receptor activity
Species: Rattus norvegicus
Database: Gene Ontology annotations
Description: Combining with glycine and transmitting the signal across the membrane by changing the activity of intracellular G protein signaling.
Identifier: GO:0160079
Synonyms: metabotropic glycine receptor activity; mGlyR
Parent terms: is a G protein-coupled neurotransmitter receptor activity
Aspect: molecular function
Evidence codes: ISO sequence orthology; ISS sequence or structural similarity

Genes annotated directly (1):
- Gpr158 (G protein-coupled receptor 158): enables, ISS; ISO
